GO term: positive regulation of G0 to G1 transition
Species: Sus scrofa
Database: Gene Ontology annotations
Description: A cell cycle process that activates or increases the rate or extent of the transition from the G0 quiescent state to the G1 phase.
Identifier: GO:0070318
Parent terms: is a regulation of G0 to G1 transition; is a positive regulation of cell cycle process
Regulates: positively regulates G0 to G1 transition
Aspect: biological process
Evidence codes: IEA electronic annotation

Genes annotated directly (2):
- RHNO1 (RAD9-HUS1-RAD1 interacting nuclear orphan 1): involved in, IEA
- RRM1 (ribonucleotide reductase catalytic subunit M1): involved in, IEA
